microRNA family: miR-421-3p
Species: Mus musculus
Database: TargetScan Mouse
Method: predicted from conserved seed matches in 3' UTRs; 8mer sites are usually the strongest, then 7mer-m8 and 7mer-A1

Predicted targets whose best site is 7mer-1a (79):
- Acaca (acetyl-Coenzyme A carboxylase alpha)
- Acsl3 (acyl-CoA synthetase long-chain family member 3)
- Alkbh3 (alkB homolog 3, alpha-ketoglutarate-dependent dioxygenase)
- Ankrd13c (ankyrin repeat domain 13c)
- Appbp2 (amyloid beta precursor protein binding protein 2)
- Arfip1 (ARF interacting protein 1)
- Arhgap26 (Rho GTPase activating protein 26)
- Arl4a (ADP-ribosylation factor-like 4A)
- Armc1 (armadillo repeat containing 1)
- Bcl7a (B cell CLL/lymphoma 7A)
- Bclaf1 (BCL2-associated transcription factor 1)
- Bclaf3 (Bclaf1 and Thrap3 family member 3)
- Cacna2d4 (calcium channel, voltage-dependent, alpha 2/delta subunit 4)
- Camk2d (calcium/calmodulin-dependent protein kinase II, delta)
- Cavin2 (caveolae associated 2)
- Cbx4 (chromobox 4)
- Ccnt2 (cyclin T2)
- Chmp4b (charged multivesicular body protein 4B)
- Clcn3 (chloride channel, voltage-sensitive 3)
- Cnih3 (cornichon family AMPA receptor auxiliary protein 3)
- Cplx1 (complexin 1)
- Cpne4 (copine IV)
- Elk3 (ETS transcription factor ELK3)
- Emsy (EMSY, BRCA2-interacting transcriptional repressor)
- Fbxo43 (F-box protein 43)
- Gpbp1 (GC-rich promoter binding protein 1)
- Gse1 (genetic suppressor element 1, coiled-coil protein)
- Gtf2a1 (general transcription factor II A, 1)
- Hmgb2 (high mobility group box 2)
- Hnrnpul2 (heterogeneous nuclear ribonucleoprotein U-like 2)
- Ilf2 (interleukin enhancer binding factor 2)
- Jade1 (jade family PHD finger 1)
- Kpna4 (karyopherin subunit alpha 4)
- Kras (Kras proto-oncogene, GTPase)
- Mprip (myosin phosphatase Rho interacting protein)
- Mxi1 (MAX interactor 1, dimerization protein)
- Naa60 (N(alpha)-acetyltransferase 60, NatF catalytic subunit)
- Ncam2 (neural cell adhesion molecule 2)
- Nxph1 (neurexophilin 1)
- Pabir1 (PP2A A alpha (PPP2R1A) and B55A (PPP2R2A) interacting phosphatase regulator 1)
- Paip1 (polyadenylate binding protein-interacting protein 1)
- Pcm1 (pericentriolar material 1)
- Pde4d (phosphodiesterase 4D, cAMP specific)
- Pex14 (peroxisomal biogenesis factor 14)
- Pggt1b (protein geranylgeranyltransferase type I, beta subunit)
- Phldb2 (pleckstrin homology like domain, family B, member 2)
- Pja2 (praja ring finger ubiquitin ligase 2)
- Plxna1 (plexin A1)
- Prtg (protogenin)
- Pttg1 (pituitary tumor-transforming gene 1)
- Ralgapb (Ral GTPase activating protein, beta subunit (non-catalytic))
- Rdx (radixin)
- Rfx7 (regulatory factor X, 7)
- Rnf11 (ring finger protein 11)
- Rnf139 (ring finger protein 139)
- Rprd1b (regulation of nuclear pre-mRNA domain containing 1B)
- Samd5 (sterile alpha motif domain containing 5)
- Sh2d4b (SH2 domain containing 4B)
- Sik3 (SIK family kinase 3)
- Sirpa (signal-regulatory protein alpha)
- Slc18a2 (solute carrier family 18 (vesicular monoamine), member 2)
- Slc25a12 (solute carrier family 25 (mitochondrial carrier, Aralar), member 12)
- Slc25a46 (solute carrier family 25, member 46)
- Slitrk3 (SLIT and NTRK-like family, member 3)
- Sp4 (trans-acting transcription factor 4)
- Srsf1 (serine and arginine-rich splicing factor 1)
- Srsf5 (serine and arginine-rich splicing factor 5)
- Srsf7 (serine and arginine-rich splicing factor 7)
- Sub1 (SUB1 homolog, transcriptional regulator)
- Tbc1d1 (TBC1 domain family, member 1)
- Tlr4 (toll-like receptor 4)
- Tmem170b (transmembrane protein 170B)
- Tmem245 (transmembrane protein 245)
- Tram2 (translocating chain-associating membrane protein 2)
- Trp53bp1 (transformation related protein 53 binding protein 1)
- Trub1 (TruB pseudouridine (psi) synthase family member 1)
- Zcchc14 (zinc finger, CCHC domain containing 14)
- Zfand5 (zinc finger, AN1-type domain 5)
- Zfta (zinc finger translocation associated)

Predicted targets whose best site is 7mer-m8 (126):
- Flrt2 (fibronectin leucine rich transmembrane protein 2)
- Rad54b (RAD54 homolog B (S. cerevisiae))
- Ppp4r3a (protein phosphatase 4 regulatory subunit 3A)
- Ptprb (protein tyrosine phosphatase receptor type B)
- Kif3c (kinesin family member 3C)
- Spcs2 (signal peptidase complex subunit 2 homolog (S. cerevisiae))
- Casp3 (caspase 3)
- Nox4 (NADPH oxidase 4)
- Bcor (BCL6 interacting corepressor)
- Usp7 (ubiquitin specific peptidase 7)
- Zc3h12a (zinc finger CCCH type containing 12A)
- Snrnp70 (small nuclear ribonucleoprotein 70 (U1))
- Piga (phosphatidylinositol glycan anchor biosynthesis, class A)
- Elavl2 (ELAV like RNA binding protein 2)
- Tsn (translin)
- Egfr (epidermal growth factor receptor)
- Zmat2 (zinc finger, matrin type 2)
- C4b (complement C4B)
- Picalm (phosphatidylinositol binding clathrin assembly protein)
- Cs (citrate synthase)
- Fbxl16 (F-box and leucine-rich repeat protein 16)
- Snap91 (synaptosomal-associated protein 91)
- Slc61a1 (solute carrier family 61 member 1)
- Bnc2 (basonuclin zinc finger protein 2)
- Cul3 (cullin 3)
- Meis1 (Meis homeobox 1)
- Snap25 (synaptosomal-associated protein 25)
- Eif2s2 (eukaryotic translation initiation factor 2 subunit 2 beta)
- Dhdds (dehydrodolichyl diphosphate synthase)
- Thap2 (THAP domain containing, apoptosis associated protein 2)
- Hnrnpdl (heterogeneous nuclear ribonucleoprotein D-like)
- Acbd3 (acyl-Coenzyme A binding domain containing 3)
- Cep15 (centrosomal protein 15)
- Foxa1 (forkhead box A1)
- Pim2 (Pim2, proto-oncogene, serine/threonine kinase)
- Myo3b (myosin IIIB)
- Wipi2 (WD repeat domain, phosphoinositide interacting 2)
- Stxbp4 (syntaxin binding protein 4)
- Fam117b (family with sequence similarity 117, member B)
- Zfp462 (zinc finger protein 462)
- Ski (ski proto-oncogene)
- Dmrt2 (doublesex and mab-3 related transcription factor 2)
- Spty2d1 (SPT2 chromatin protein domain containing 1)
- Mef2d (myocyte enhancer factor 2D)
- Nipbl (NIPBL cohesin loading factor)
- Rab11fip5 (RAB11 family interacting protein 5 (class I))
- Btg2 (BTG anti-proliferation factor 2)
- Pappa (pregnancy-associated plasma protein A)
- Ankrd40 (ankyrin repeat domain 40)
- Nol7 (nucleolar protein 7)
- Mmp16 (matrix metallopeptidase 16)
- Ankrd17 (ankyrin repeat domain 17)
- Frrs1l (ferric-chelate reductase 1 like)
- Pex7 (peroxisomal biogenesis factor 7)
- Plk2 (polo like kinase 2)
- Plekha5 (pleckstrin homology domain containing A5)
- Ppp1cc (protein phosphatase 1 catalytic subunit gamma)
- Ppp1r2 (protein phosphatase 1, regulatory inhibitor subunit 2)
- Sox4 (SRY (sex determining region Y)-box 4)
- Zc3h12c (zinc finger CCCH type containing 12C)
- Ptgfr (prostaglandin F receptor)
- Fstl4 (follistatin-like 4)
- Tbc1d13 (TBC1 domain family, member 13)
- Slc4a4 (solute carrier family 4 (anion exchanger), member 4)
- Pcmtd1 (protein-L-isoaspartate (D-aspartate) O-methyltransferase domain containing 1)
- Anks1b (ankyrin repeat and sterile alpha motif domain containing 1B)
- Hsbp1 (heat shock factor binding protein 1)
- Arb2a (ARB2 cotranscriptional regulator A)
- Fchsd2 (FCH and double SH3 domains 2)
- Slmap (sarcolemma associated protein)
- Vezf1 (vascular endothelial zinc finger 1)
- Prkd1 (protein kinase D1)
- Bach2 (BTB and CNC homology, basic leucine zipper transcription factor 2)
- Yae1d1 (Yae1 domain containing 1)
- Mllt6 (myeloid/lymphoid or mixed-lineage leukemia; translocated to, 6)
- Cyrib (CYFIP related Rac1 interactor B)
- Imp3 (IMP3, U3 small nucleolar ribonucleoprotein)
- Apbb2 (amyloid beta precursor protein binding family B member 2)
- Zmat3 (zinc finger matrin type 3)
- Ankrd40cl (ANKRD40 C-terminal like)
- Lzic (leucine zipper and CTNNBIP1 domain containing)
- Tomm34 (translocase of outer mitochondrial membrane 34)
- Slc4a3 (solute carrier family 4 (anion exchanger), member 3)
- Maged1 (MAGE family member D1)
- Cdc23 (CDC23 cell division cycle 23)
- Ptprk (protein tyrosine phosphatase receptor type K)
- Syt1 (synaptotagmin I)
- Epn2 (epsin 2)
- Fam120a (family with sequence similarity 120, member A)
- Frk (fyn-related kinase)
- Nrg2 (neuregulin 2)
- Kif1c (kinesin family member 1C)
- Hnrnpa1 (heterogeneous nuclear ribonucleoprotein A1)
- Chd2 (chromodomain helicase DNA binding protein 2)
- Primpol (primase and polymerase (DNA-directed))
- Hycc2 (hyccin PI4KA lipid kinase complex subunit 2)
- Pcgf5 (polycomb group ring finger 5)
- Eef1akmt2 (EEF1A lysine methyltransferase 2)
- Tulp4 (TUB like protein 4)
- Orc4 (origin recognition complex, subunit 4)
- Chmp4c (charged multivesicular body protein 4C)
- Sox6 (SRY (sex determining region Y)-box 6)
- Sfmbt1 (Scm-like with four mbt domains 1)
- Nckap1 (NCK-associated protein 1)
- Uhmk1 (U2AF homology motif (UHM) kinase 1)
- Hspa4l (heat shock protein 4 like)
- 1110002E22Rik (RIKEN cDNA 1110002E22 gene)
- Dock4 (dedicator of cytokinesis 4)
- Ptger2 (prostaglandin E receptor 2 (subtype EP2))
- Csnk2a2 (casein kinase 2, alpha prime polypeptide)
- Appl1 (adaptor protein, phosphotyrosine interaction, PH domain and leucine zipper containing 1)
- Ptp4a2 (protein tyrosine phosphatase 4a2)
- Zfp516 (zinc finger protein 516)
- Nfib (nuclear factor I/B)
- Hdac4 (histone deacetylase 4)
- Sephs1 (selenophosphate synthetase 1)
- Slc8a2 (solute carrier family 8 (sodium/calcium exchanger), member 2)
- Meis2 (Meis homeobox 2)
- Slc25a36 (solute carrier family 25, member 36)
- Vat1l (vesicle amine transport protein 1 like)
- Hk1 (hexokinase 1)
- Eps8 (EGFR pathway substrate 8)
- Sh3rf1 (SH3 domain containing ring finger 1)
- Xiap (X-linked inhibitor of apoptosis)
- Suz12 (SUZ12 polycomb repressive complex 2 subunit)
- Mgat4a (mannoside acetylglucosaminyltransferase 4, isoenzyme A)

Predicted targets whose best site is 8mer (193):
Abhd15, Adgrl4, Ado, Ago2, Agps, Akap10, Ankub1, Ap3s2, Arhgap12, Arhgef9, Arx, Ascc2, Atad2b, Atosa, Atxn1, Atxn3, B4galt4, Bambi, Becn1, Bmf, Brd10, Cacna1c, Camta1, Caprin1, Capza1,
Casd1, Casp12, Chd7, Cnot4, Cnot6l, Coq10b, Cpeb4, Creb5, Crim1, Csnk1a1, Ctdspl2, D5Ertd579e, Dcps, Dcun1d3, Dda1, Dgkb, Dlc1, Dlx3, Dnajb14, Dnajc27, Dusp16, Efna5, Eif1ax, Elmod1, Elovl2,
Ercc6l2, Ergic2, Esyt2, Far1, Fgf13, Fubp1, Fzd3, Fzd8, Gan, Gnaq, Gpr88, Greb1l, Grk5, Grm8, Gspt1, Hao1, Hmg20a, Inip, Ipo5, Itgb3bp, Itgb5, Ivns1abp, Jakmip2, Kat6a, Kif11,
Kirrel1, Klhl28, Kmt2a, Kpnb1, Lactbl1, Lca5, Lifr, Lpgat1, Lrrc3b, Lrrc4, Lsm14b, Max, Mef2c, Megf9, Mettl25b, Mrpl47, Mrps24, Msl2, Mta1, Mtor, Muc20, Myo5a, Nadk, Ndfip1, Nell1,
Nfkbie, Nr3c2, Nras, Nrcam, Onecut2, Otulin, Pde3a, Pde4b, Pdgfra, Pgm3, Piezo2, Pip4k2c, Plcb1, Pls3, Polr1f, Ppme1, Ppp2r2c, Ppp4r2, Prcc, Prelid3a, Prkaa2, Prlr, Prox1, Prpf19, Pura,
Rab15, Rab30, Rasa1, Rimoc1, Rnf122, Rnf149, Rnf182, Rnps1, Rnps1-ps, Rock2, Rora, Rtl3, Runx1t1, S100pbp, Sap30l, Sbk1, Scn2a, Sec11c, Septin7, Setdb1, Sgip1, Sh3glb1, Skida1, Slain2, Slc12a5,
Slc36a4, Slc7a13, Slc7a14, Socs6, Sp3, Sp8, Spidr, Spocd1, Spock3, Spry1, Srr, Srrm1, St3gal1, Strn, Strn3, Syn2, Syt14, Tceanc2, Tex261, Timd4, Tmem164, Tmem41b, Tnfrsf19, Tomm70a, Tor1aip1,
Tpst1, Trim37, Ttbk2, Tub, Ube2b, Ufm1, Ulk2, Uqcrfs1, Vipas39, Vmp1, Wdfy2, Xrn1, Ythdf1, Zfp345, Zfp365, Zfp398, Zfp609, Zfp91
